Organism: Mus musculus
Source: miEAA, NPInter mature

microRNAs (19):
- mmu-miR-181a-5p
- mmu-miR-181b-5p
- mmu-miR-181c-5p
- mmu-miR-181d-5p
- mmu-miR-218-2-3p
- mmu-miR-290a-3p
- mmu-miR-292a-3p
- mmu-miR-293-3p
- mmu-miR-294-3p
- mmu-miR-298-5p
- mmu-miR-467a-3p
- mmu-miR-467b-3p
- mmu-miR-467d-3p
- mmu-miR-467e-3p
- mmu-miR-468-3p
- mmu-miR-546
- mmu-miR-669m-3p
- mmu-miR-692
- mmu-miR-708-3p

microRNA set: Zfp36l2
